# abnormal urine uric acid level

Organism: Mus musculus (genes given as human orthologs)
Source: Harmonizome dataset MPO Gene-Phenotype Associations
Set type: phenotype
Association: gene-phenotype associations from phenotyping studies of knockout mice
Measurement: association by various assays depending on phenotype

anomaly in the amount in the urine of the final oxidation product of purine catabolism in humans and primates, but which in rodents and most other mammals is normally is further oxidized by uricase to allantoin that is excreted in the urine (Mammalian Phenotype Ontology, MP_0009809)

Genes (12):
AHR, APRT, CEBPD, OIT3, SLC12A1, SLC22A12, SLC22A6, SLC22A8, SLC2A9, UMOD, UOX, UPK2

Link: http://www.informatics.jax.org/searches/Phat.cgi?id=MP:0009809
